GO term: positive regulation of mitochondrial electron transport, NADH to ubiquinone
Species: Macaca mulatta
Database: Gene Ontology annotations
Description: Any process that activates or increases the frequency, rate or extent of mitochondrial electron transport, NADH to ubiquinone.
Identifier: GO:1902958
Synonyms: positive regulation of oxidative phosphorylation, NADH to ubiquinone; up regulation of mitochondrial electron transport, NADH to ubiquinone; up regulation of oxidative phosphorylation, NADH to ubiquinone; up-regulation of mitochondrial electron transport, NADH to ubiquinone; up-regulation of oxidative phosphorylation, NADH to ubiquinone; upregulation of mitochondrial electron transport, NADH to ubiquinone
Parent terms: is a positive regulation of cellular respiration; is a regulation of mitochondrial electron transport, NADH to ubiquinone
Regulates: positively regulates mitochondrial electron transport, NADH to ubiquinone
Aspect: biological process
Evidence codes: IEA electronic annotation

Genes annotated directly (2):
- PARK7 (Parkinsonism associated deglycase): involved in, IEA
- ISCU (iron-sulfur cluster assembly enzyme): involved in, IEA
